Organism: Danio rerio
Source: ZFIN single-gene phenotypes, by affected structure or process
Aspect: biological process

Genes whose perturbation gives this phenotype (21):
- hoxc9a (homeobox C9a): (arrested) y1Tg + MO1-hoxc9a ZDB-PUB-130403-17
- notch1b (notch receptor 1b): (disrupted) y1Tg + MO2-notch1b ZDB-PUB-101213-1
- ptger3 (prostaglandin E receptor 3 (subtype EP3)): (disrupted) y1Tg + MO2-ptger3 ZDB-PUB-190523-3; (disrupted) y1Tg + MO1-ptger3 ZDB-PUB-190523-3
- stab2 (stabilin 2): (arrested) y1Tg + MO2-stab2 ZDB-PUB-130403-17; (arrested) y1Tg + MO3-stab2 ZDB-PUB-130403-17
- mir126a (microRNA 126a): (disrupted) y1Tg + MO1-mir126a ZDB-PUB-161030-17; (disrupted) y1Tg + CRISPR1-mir126a + CRISPR2-mir126a ZDB-PUB-161030-17
- itga9 (integrin subunit alpha 9): (disrupted) y1Tg; y206Tg + MO2-itga9 ZDB-PUB-150307-2; (disrupted) y1Tg; y206Tg + MO3-itga9 ZDB-PUB-150307-2
- mcamb (melanoma cell adhesion molecule b): (decreased occurrence) y1Tg + MO3-mcamb ZDB-PUB-170809-6
- notch2 (notch receptor 2): (disrupted) WT + MO1-notch2 ZDB-PUB-101213-1
- dll4 (delta like canonical Notch ligand 4): (disrupted) y1Tg + MO3-dll4 + MO4-dll4 ZDB-PUB-101213-1; (disrupted) hu5333Tg; y1Tg + MO4-dll4 ZDB-PUB-131029-2
- sox18 (SRY-box transcription factor 18): (disrupted) sox18<sa12315/sa12315>; y1Tg ZDB-PUB-231002-148; (disrupted) sox18<sa12315/sa12315>; nz101Tg ZDB-PUB-231002-148; (disrupted) y171Tg; y251Tg + MO7-sox18 ZDB-PUB-231002-148; 1 more
- mafba (MAF bZIP transcription factor Ba): (decreased process quality) mafba<uq4bh/uq4bh>; nz101Tg; y7Tg ZDB-PUB-150809-5
- prkd1 (protein kinase D1): (decreased occurrence) y1Tg + MO2-prkd1 (AB) ZDB-PUB-130805-28; (decreased occurrence) y1Tg + MO1-prkd1 (AB) ZDB-PUB-130805-28
- vegfc (vascular endothelial growth factor c): (disrupted) vegfc<hu6124/+> ZDB-PUB-140502-15; (disrupted) vegfc<hu5055/hu5055>; y1Tg ZDB-PUB-140502-15; (disrupted) vegfc<hu5055/+> ZDB-PUB-140502-15; 14 more
- ccbe1 (collagen and calcium binding EGF domains 1): (disrupted) ccbe1<hu3613/hu3613>; y1Tg ZDB-PUB-090319-10; (disrupted) y1Tg + MO1-ccbe1 ZDB-PUB-090319-10; (disrupted) hu4453Tg + MO1-ccbe1 ZDB-PUB-090319-10
- etsrp (ETS1-related protein): (decreased occurrence) ci5Tg; y1Tg + MO2-etsrp ZDB-PUB-180513-11
- prox3 (prospero homeobox 3): (decreased occurrence) WT + MO1-prox3 ZDB-PUB-101027-48; (decreased occurrence) y1Tg + MO1-prox3 ZDB-PUB-101027-48
- psen1 (presenilin 1): (disrupted) WT + MO8-psen1 ZDB-PUB-101213-1
- mir30a (microRNA 30a): (disrupted) y1Tg + MO1-mir30a ZDB-PUB-130710-115
- prox1a (prospero homeobox 1a): (disrupted) y1Tg + MO1-prox1a ZDB-PUB-080309-22
- lpar1 (lysophosphatidic acid receptor 1): (disrupted) y1Tg + MO1-lpar1 ZDB-PUB-080714-11; (disrupted) y1Tg + MO2-lpar1 ZDB-PUB-080714-11
- stab1 (stabilin 1): (arrested) y1Tg + MO1-stab1 ZDB-PUB-130403-17; (arrested) y1Tg + MO2-stab1 ZDB-PUB-130403-17

Further genes annotated to more specific terms (1):
- dcc (DCC netrin 1 receptor)

Phenotype: lymphangiogenesis
Lymph vessel formation when new vessels emerge from the proliferation of pre-existing vessels.
Identifier: GO:0001946
Synonyms: lymph vessel formation
Parent terms: is a anatomical structure morphogenesis; is a anatomical structure formation involved in morphogenesis; part of lymph vessel morphogenesis
Child terms with annotated genes: branching involved in lymph vessel morphogenesis (2)
